SEZ6L (Homo sapiens): relations recorded in MSigDB transcription factor motif sets

SEZ6L has its expression controlled by LHX3; MYC; MYCN; NR6A1; PAX4; PRRX2; VSX1.